Organism: Mus musculus
Source: CellMarker 2.0
Tissue: Skin
Condition: normal

Marker genes (5):
- Epcam (epithelial cell adhesion molecule): reported as CD326; experiment (PMID 33769279)
- Itgam (integrin alpha M): experiment (PMID 33769279)
- Mfge8 (milk fat globule EGF and factor V/VIII domain containing): experiment (PMID 32109378)
- Cd207 (CD207 antigen): experiment (PMID 32453712)
- Adgre1 (adhesion G protein-coupled receptor E1): reported as F4/80; experiment (PMID 33769279)

Cell type: Langerhans cell, Skin
Cell Ontology: CL:0000453
Papers: The Molecular Anatomy of Mouse Skin during Hair Growth and Rest. Cell stem cell 2020 (PMID 32109378) | A transcriptomic map of murine and human alopecia areata. JCI insight 2020 (PMID 32453712) | Fate mapping analysis reveals a novel murine dermal migratory Langerhans-like cell population. eLife 2021 (PMID 33769279)
